# cell adhesion (GO:0007155) (part 2 of 2)

Organism: Homo sapiens
Source: miEAA, GO Annotations indirect mature

microRNAs, continued:
hsa-miR-320c, hsa-miR-7114-3p, hsa-miR-19b-2-5p, hsa-miR-6890-3p, hsa-miR-4525, hsa-miR-1185-1-3p, hsa-miR-943, hsa-miR-5703, hsa-miR-2276-5p, hsa-miR-8085, hsa-miR-3921, hsa-miR-4324, hsa-let-7f-2-3p, hsa-miR-6747-3p, hsa-miR-944, hsa-miR-6847-5p, hsa-miR-3939, hsa-miR-6512-3p, hsa-miR-3189-3p, hsa-miR-4799-3p, hsa-miR-514b-3p, hsa-miR-2355-5p, hsa-miR-6747-5p, hsa-miR-92b-3p, hsa-miR-942-3p,
hsa-miR-5004-3p, hsa-miR-103a-3p, hsa-miR-3663-5p, hsa-miR-3198, hsa-miR-1252-5p, hsa-miR-219b-3p, hsa-miR-3609, hsa-miR-208a-5p, hsa-miR-30c-2-3p, hsa-miR-3940-5p, hsa-miR-670-5p, hsa-miR-509-3-5p, hsa-miR-132-5p, hsa-miR-6756-3p, hsa-miR-499b-5p, hsa-miR-134-3p, hsa-miR-548o-3p, hsa-miR-4667-3p, hsa-miR-548f-5p, hsa-miR-629-5p, hsa-miR-548aj-5p, hsa-miR-4714-3p, hsa-miR-214-3p, hsa-miR-6849-3p, hsa-miR-5572,
hsa-miR-6510-5p, hsa-miR-3157-5p, hsa-miR-6499-3p, hsa-miR-30a-3p, hsa-miR-4753-3p, hsa-miR-1285-5p, hsa-miR-575, hsa-miR-4510, hsa-miR-4487, hsa-miR-4477a, hsa-miR-6760-3p, hsa-miR-7849-3p, hsa-miR-3160-5p, hsa-miR-5000-5p, hsa-miR-4655-5p, hsa-miR-153-5p, hsa-miR-493-3p, hsa-miR-4798-3p, hsa-miR-6887-3p, hsa-miR-6885-5p, hsa-miR-525-5p, hsa-miR-548av-3p, hsa-miR-7106-5p, hsa-miR-6770-5p, hsa-miR-6877-5p,
hsa-miR-548az-3p, hsa-miR-365a-3p, hsa-let-7f-5p, hsa-miR-590-3p, hsa-miR-383-5p, hsa-miR-1276, hsa-miR-6765-3p, hsa-miR-205-5p, hsa-miR-128-3p, hsa-miR-181b-3p, hsa-miR-6508-3p, hsa-miR-5100, hsa-miR-4677-5p, hsa-miR-6501-5p, hsa-miR-6858-3p, hsa-miR-6818-3p, hsa-miR-1273h-3p, hsa-miR-6768-3p, hsa-miR-2682-5p, hsa-miR-106a-5p, hsa-miR-506-5p, hsa-miR-4514, hsa-miR-302a-5p, hsa-miR-3929, hsa-miR-503-3p,
hsa-miR-6800-5p, hsa-miR-29b-2-5p, hsa-miR-5695, hsa-miR-423-3p, hsa-miR-4750-3p, hsa-miR-625-5p, hsa-miR-4766-3p, hsa-miR-6130, hsa-miR-196a-5p, hsa-miR-8485, hsa-miR-27a-3p, hsa-miR-4500, hsa-miR-758-3p, hsa-miR-6816-5p, hsa-miR-4735-5p, hsa-miR-3621, hsa-miR-4262, hsa-miR-4270, hsa-miR-548x-5p, hsa-miR-6832-5p, hsa-miR-4747-5p, hsa-miR-6854-5p, hsa-miR-218-5p, hsa-miR-208b-5p, hsa-miR-7106-3p,
hsa-miR-5580-5p, hsa-miR-2113, hsa-miR-7702, hsa-miR-412-3p, hsa-miR-16-2-3p, hsa-miR-550b-3p, hsa-miR-27a-5p, hsa-miR-216a-3p, hsa-miR-4660, hsa-miR-3064-5p, hsa-miR-4776-3p, hsa-miR-182-5p, hsa-miR-4301, hsa-miR-1260a, hsa-miR-4728-3p, hsa-miR-6751-3p, hsa-miR-1281, hsa-miR-6077, hsa-miR-4529-5p, hsa-miR-6835-3p, hsa-miR-300, hsa-miR-583, hsa-miR-1910-5p, hsa-miR-766-5p, hsa-miR-4491,
hsa-miR-3913-5p, hsa-miR-6829-3p, hsa-miR-8053, hsa-miR-4651, hsa-miR-627-5p, hsa-miR-4432, hsa-miR-635, hsa-miR-6861-3p, hsa-miR-483-3p, hsa-miR-6871-3p, hsa-miR-376c-3p, hsa-miR-3689f, hsa-miR-3646, hsa-miR-520a-5p, hsa-miR-548f-3p, hsa-miR-4534, hsa-miR-138-1-3p, hsa-miR-874-3p, hsa-miR-145-3p, hsa-miR-3911, hsa-miR-8082, hsa-miR-876-5p, hsa-miR-3941, hsa-miR-6888-5p, hsa-miR-199b-5p,
hsa-miR-4720-5p, hsa-miR-4695-3p, hsa-miR-6885-3p, hsa-miR-379-3p, hsa-miR-6769b-3p, hsa-miR-149-3p, hsa-miR-516a-5p, hsa-miR-5585-3p, hsa-miR-122b-5p, hsa-miR-548as-5p, hsa-miR-3658, hsa-miR-3159, hsa-miR-103a-2-5p, hsa-miR-6829-5p, hsa-miR-1297, hsa-miR-4495, hsa-miR-3907, hsa-miR-4716-5p, hsa-miR-3162-3p, hsa-miR-3186-3p, hsa-miR-4529-3p, hsa-miR-920, hsa-miR-646, hsa-miR-6826-3p, hsa-miR-4752,
hsa-miR-6874-3p, hsa-miR-654-3p, hsa-miR-3150a-3p, hsa-miR-1225-3p, hsa-miR-27b-3p, hsa-miR-508-3p, hsa-miR-587, hsa-miR-6833-5p, hsa-miR-1199-5p, hsa-miR-8066, hsa-miR-3617-3p, hsa-miR-5589-5p, hsa-miR-7158-3p, hsa-miR-8061, hsa-miR-324-3p, hsa-miR-6759-3p, hsa-miR-4646-5p, hsa-miR-4302, hsa-miR-4663, hsa-miR-4642, hsa-miR-3680-3p, hsa-miR-664b-3p, hsa-miR-4268, hsa-miR-6843-3p, hsa-miR-6794-3p,
hsa-miR-6733-5p, hsa-miR-6848-3p, hsa-miR-658, hsa-miR-222-5p, hsa-miR-6781-5p, hsa-miR-3689b-5p, hsa-miR-4713-5p, hsa-miR-4652-5p, hsa-miR-6729-3p, hsa-miR-5011-5p, hsa-miR-6729-5p, hsa-miR-516a-3p, hsa-miR-500b-3p, hsa-miR-558, hsa-miR-6792-3p, hsa-miR-769-3p, hsa-miR-6736-5p, hsa-miR-3165, hsa-miR-3149, hsa-miR-5591-5p, hsa-miR-8065, hsa-miR-4501, hsa-miR-485-5p, hsa-miR-149-5p, hsa-miR-23b-3p,
hsa-miR-140-5p, hsa-miR-6511a-5p, hsa-miR-18b-5p, hsa-miR-548j-5p, hsa-miR-4323, hsa-miR-421, hsa-miR-6134, hsa-miR-4687-3p, hsa-miR-612, hsa-miR-1227-3p, hsa-miR-4288, hsa-miR-3615, hsa-miR-23a-5p, hsa-miR-760, hsa-miR-3177-3p, hsa-miR-195-5p, hsa-miR-450a-2-3p, hsa-miR-5692b, hsa-miR-5186, hsa-miR-6884-5p, hsa-miR-3616-3p, hsa-miR-5586-3p, hsa-miR-6783-3p, hsa-miR-5689, hsa-miR-323a-5p,
hsa-miR-510-3p, hsa-miR-520b-3p, hsa-miR-3612, hsa-miR-3152-3p, hsa-miR-5193, hsa-miR-770-5p, hsa-miR-6883-3p, hsa-miR-4793-5p, hsa-miR-548am-5p, hsa-miR-3192-5p, hsa-miR-6877-3p, hsa-miR-4327, hsa-miR-3179, hsa-miR-6774-5p, hsa-miR-649, hsa-miR-548aw, hsa-miR-643, hsa-miR-4723-3p, hsa-miR-4418, hsa-miR-1245a, hsa-miR-7855-5p, hsa-miR-500a-3p, hsa-miR-10b-5p, hsa-miR-3614-3p, hsa-miR-6718-5p,
hsa-miR-6881-3p, hsa-miR-6129, hsa-miR-3127-3p, hsa-miR-7154-3p, hsa-miR-3935, hsa-miR-548ab, hsa-miR-3135b, hsa-miR-6879-3p, hsa-miR-326, hsa-miR-655-5p, hsa-miR-19a-3p, hsa-miR-548y, hsa-miR-3942-3p, hsa-miR-4489, hsa-miR-548g-5p, hsa-miR-548b-5p, hsa-miR-6089, hsa-miR-940, hsa-miR-4650-5p, hsa-miR-6839-3p, hsa-miR-924, hsa-miR-2053, hsa-miR-4789-3p, hsa-miR-5010-3p, hsa-miR-150-5p,
hsa-miR-4729, hsa-miR-4797-3p, hsa-miR-4425, hsa-miR-1229-3p, hsa-miR-4450, hsa-miR-7111-5p, hsa-miR-6760-5p, hsa-miR-92a-3p, hsa-miR-766-3p, hsa-miR-4659b-3p, hsa-miR-3180-3p, hsa-miR-520f-5p, hsa-miR-8079, hsa-miR-3614-5p, hsa-miR-320a-3p, hsa-miR-4496, hsa-miR-328-5p, hsa-miR-15b-5p, hsa-miR-3926, hsa-miR-1302, hsa-miR-1205, hsa-miR-376a-5p, hsa-miR-4260, hsa-miR-147b-3p, hsa-miR-365b-3p,
hsa-miR-214-5p, hsa-miR-6836-3p, hsa-miR-3671, hsa-miR-936, hsa-miR-593-5p, hsa-let-7b-3p, hsa-miR-3160-3p, hsa-miR-1261, hsa-miR-148b-5p, hsa-miR-6780b-3p, hsa-miR-125a-3p, hsa-miR-5582-5p, hsa-miR-623, hsa-miR-539-5p, hsa-miR-7155-5p, hsa-miR-192-3p, hsa-miR-3974, hsa-miR-3620-5p, hsa-miR-210-3p, hsa-miR-3942-5p, hsa-miR-1321, hsa-miR-4533, hsa-miR-4691-5p, hsa-miR-6742-5p, hsa-miR-6891-5p,
hsa-miR-6737-3p, hsa-miR-6823-5p, hsa-miR-181d-5p, hsa-miR-935, hsa-miR-764, hsa-miR-3162-5p, hsa-miR-361-3p, hsa-miR-4795-5p, hsa-miR-1228-3p, hsa-miR-4537, hsa-miR-6731-3p, hsa-miR-4786-5p, hsa-miR-1324, hsa-miR-1283, hsa-miR-5684, hsa-miR-557, hsa-miR-6880-5p, hsa-miR-4279, hsa-miR-4257, hsa-miR-4684-5p, hsa-miR-4287, hsa-miR-4747-3p, hsa-miR-320d, hsa-miR-6737-5p, hsa-miR-3940-3p,
hsa-miR-1268b, hsa-miR-215-3p, hsa-miR-1248, hsa-miR-1295b-5p, hsa-miR-6081, hsa-miR-6828-5p, hsa-miR-8064, hsa-miR-4755-3p, hsa-miR-6757-5p, hsa-miR-329-3p, hsa-miR-135b-5p, hsa-miR-29b-3p, hsa-miR-891b, hsa-miR-888-5p, hsa-miR-3190-3p, hsa-miR-567, hsa-miR-376a-3p, hsa-miR-6731-5p, hsa-miR-634, hsa-miR-520d-3p, hsa-miR-522-3p, hsa-miR-7153-3p, hsa-miR-675-5p, hsa-miR-302c-3p, hsa-miR-7151-3p,
hsa-miR-3606-3p, hsa-miR-6787-3p, hsa-miR-516b-3p, hsa-miR-1587, hsa-miR-3125, hsa-miR-7703, hsa-miR-1298-5p, hsa-miR-5681a, hsa-miR-6749-3p, hsa-miR-507, hsa-miR-198, hsa-miR-5093, hsa-miR-6867-3p, hsa-miR-4780, hsa-miR-6501-3p, hsa-miR-342-3p, hsa-miR-5189-3p, hsa-miR-3664-5p, hsa-miR-221-5p, hsa-miR-2277-3p, hsa-miR-4709-3p, hsa-miR-7107-5p, hsa-miR-7113-5p, hsa-miR-6500-3p, hsa-miR-4766-5p,
hsa-miR-1231, hsa-miR-3978, hsa-miR-3934-3p, hsa-miR-6744-3p, hsa-miR-4513, hsa-miR-4492, hsa-miR-7976, hsa-miR-5700, hsa-miR-6837-5p, hsa-miR-4486, hsa-miR-144-3p, hsa-miR-32-3p, hsa-miR-569, hsa-miR-365b-5p, hsa-miR-6817-3p, hsa-miR-3187-3p, hsa-miR-4645-3p, hsa-miR-4697-5p, hsa-miR-6840-3p, hsa-miR-4734, hsa-miR-4786-3p, hsa-miR-4710, hsa-miR-451b, hsa-miR-548i, hsa-miR-363-3p,
hsa-miR-3943, hsa-miR-7160-5p, hsa-miR-4657, hsa-miR-4261, hsa-miR-200c-3p, hsa-miR-518c-3p, hsa-miR-6869-5p, hsa-miR-6744-5p, hsa-miR-486-3p, hsa-miR-509-3p, hsa-miR-6888-3p, hsa-miR-335-3p, hsa-miR-4700-5p, hsa-miR-4284, hsa-miR-30c-1-3p, hsa-miR-3140-5p, hsa-miR-4291, hsa-miR-4530, hsa-miR-6717-5p, hsa-miR-4520-3p, hsa-miR-6742-3p, hsa-miR-6763-5p, hsa-miR-1260b, hsa-miR-873-3p, hsa-miR-1193,
hsa-miR-29a-3p, hsa-miR-3973, hsa-miR-656-3p, hsa-miR-642a-3p, hsa-miR-761, hsa-miR-1224-5p, hsa-miR-659-3p, hsa-miR-548ba, hsa-miR-106b-5p, hsa-miR-5196-3p, hsa-miR-548ay-5p, hsa-miR-876-3p, hsa-miR-548an, hsa-miR-137-3p, hsa-miR-487a-3p, hsa-miR-548az-5p, hsa-miR-4633-3p, hsa-miR-762, hsa-miR-4802-3p, hsa-miR-4463, hsa-miR-676-5p, hsa-miR-6859-5p, hsa-miR-152-5p, hsa-miR-1296-3p, hsa-miR-4768-5p,
hsa-miR-328-3p, hsa-miR-133b, hsa-miR-8077, hsa-miR-618, hsa-miR-18a-5p, hsa-miR-6746-3p, hsa-miR-4685-3p, hsa-miR-3915, hsa-miR-548h-3p, hsa-miR-519c-3p, hsa-miR-4730, hsa-miR-545-3p, hsa-miR-6767-3p, hsa-miR-526b-5p, hsa-miR-5694, hsa-miR-22-3p, hsa-miR-520h, hsa-miR-200b-3p, hsa-miR-922, hsa-miR-5571-5p, hsa-miR-6812-3p, hsa-miR-7852-3p, hsa-miR-877-5p, hsa-miR-642a-5p, hsa-miR-4267,
hsa-miR-6788-5p, hsa-miR-5697, hsa-miR-644a, hsa-miR-532-3p, hsa-miR-125b-5p, hsa-miR-652-5p, hsa-miR-4796-3p, hsa-miR-299-3p, hsa-miR-520g-3p, hsa-miR-219a-2-3p, hsa-miR-4524a-5p, hsa-miR-509-5p, hsa-miR-6796-5p, hsa-miR-548ah-3p, hsa-miR-466, hsa-miR-642b-3p, hsa-miR-6812-5p, hsa-miR-4781-5p, hsa-miR-1294, hsa-miR-4520-5p, hsa-miR-454-5p, hsa-miR-6778-3p, hsa-miR-3123, hsa-miR-196a-3p, hsa-miR-4685-5p,
hsa-miR-7706, hsa-miR-6851-5p, hsa-miR-6513-5p, hsa-miR-3975, hsa-miR-3158-5p, hsa-miR-548k, hsa-miR-518f-3p, hsa-miR-6821-3p, hsa-miR-6883-5p, hsa-miR-155-5p, hsa-miR-6805-3p, hsa-miR-515-3p, hsa-miR-548am-3p, hsa-miR-515-5p, hsa-miR-502-3p, hsa-miR-4421, hsa-miR-5197-3p, hsa-miR-624-5p, hsa-miR-6758-5p, hsa-miR-6878-5p, hsa-miR-1244, hsa-miR-4483, hsa-miR-548ay-3p, hsa-miR-20a-5p, hsa-miR-4498,
hsa-miR-4718, hsa-miR-6127, hsa-miR-3691-5p, hsa-miR-33a-3p, hsa-miR-4452, hsa-miR-3184-3p, hsa-miR-4329, hsa-miR-542-3p, hsa-miR-1226-5p, hsa-miR-6727-3p, hsa-miR-3184-5p, hsa-miR-372-3p, hsa-miR-3925-3p, hsa-miR-5588-5p, hsa-miR-6072, hsa-miR-3665, hsa-miR-892c-5p, hsa-miR-3133, hsa-miR-15a-3p, hsa-miR-1271-3p, hsa-miR-6856-5p, hsa-miR-3692-5p, hsa-miR-4700-3p, hsa-miR-5003-5p, hsa-miR-199a-5p,
hsa-miR-26a-2-3p, hsa-miR-135b-3p, hsa-miR-34c-3p, hsa-miR-4460, hsa-miR-4775, hsa-miR-1909-3p, hsa-miR-29c-3p, hsa-miR-4720-3p, hsa-miR-5588-3p, hsa-miR-6755-3p, hsa-miR-6838-3p, hsa-miR-4524b-5p, hsa-miR-145-5p, hsa-miR-425-3p, hsa-miR-873-5p, hsa-miR-4666a-3p, hsa-miR-6895-5p, hsa-miR-548ad-5p, hsa-miR-6722-3p, hsa-miR-34a-3p, hsa-miR-6513-3p, hsa-miR-759, hsa-miR-4788, hsa-miR-1255b-5p, hsa-miR-508-5p,
hsa-miR-4420, hsa-miR-660-3p, hsa-miR-4433a-5p, hsa-miR-5008-3p, hsa-miR-1264, hsa-miR-6891-3p, hsa-miR-5582-3p, hsa-miR-181d-3p, hsa-miR-521, hsa-miR-130b-5p, hsa-miR-519d-3p, hsa-miR-4773, hsa-miR-6810-5p, hsa-miR-96-5p, hsa-miR-4762-3p, hsa-miR-511-3p, hsa-miR-6886-3p, hsa-miR-212-3p, hsa-miR-330-5p, hsa-miR-2681-5p, hsa-miR-106a-3p, hsa-let-7f-1-3p, hsa-miR-6892-3p, hsa-miR-491-5p, hsa-miR-4524b-3p,
hsa-miR-3199, hsa-miR-511-5p, hsa-miR-129-1-3p, hsa-miR-548ae-5p, hsa-miR-4666a-5p, hsa-let-7d-5p, hsa-miR-6793-5p, hsa-miR-885-5p, hsa-miR-1225-5p, hsa-let-7c-3p, hsa-miR-504-3p, hsa-miR-4427, hsa-miR-186-3p, hsa-miR-664a-5p, hsa-miR-548o-5p, hsa-miR-6804-5p, hsa-miR-376a-2-5p, hsa-miR-1185-2-3p, hsa-miR-450b-5p, hsa-miR-4462, hsa-miR-655-3p, hsa-miR-8059, hsa-miR-4659a-3p, hsa-miR-2467-3p, hsa-miR-34a-5p,
hsa-miR-4478, hsa-miR-7515, hsa-miR-8076, hsa-miR-4784, hsa-miR-17-3p, hsa-miR-5587-5p, hsa-miR-183-5p, hsa-miR-211-5p, hsa-miR-1976, hsa-miR-4295, hsa-miR-6801-3p, hsa-miR-183-3p, hsa-miR-6764-5p, hsa-miR-605-5p, hsa-miR-4698, hsa-miR-4468, hsa-miR-369-3p, hsa-miR-4726-5p, hsa-miR-4699-5p, hsa-miR-4457, hsa-miR-8073, hsa-miR-34b-3p, hsa-miR-200c-5p, hsa-miR-651-3p, hsa-miR-4433a-3p,
hsa-miR-6827-3p, hsa-miR-7853-5p, hsa-miR-619-5p, hsa-miR-1252-3p, hsa-miR-6769a-3p, hsa-miR-431-5p, hsa-miR-6804-3p, hsa-miR-6740-3p, hsa-miR-4445-5p, hsa-miR-1268a, hsa-miR-5008-5p, hsa-miR-4649-3p, hsa-miR-24-3p, hsa-miR-301a-5p, hsa-miR-6745, hsa-miR-744-5p, hsa-miR-1305, hsa-miR-23c, hsa-miR-4474-5p, hsa-miR-518a-3p, hsa-miR-6814-5p, hsa-miR-1301-3p, hsa-miR-101-5p, hsa-miR-204-3p, hsa-miR-190b-5p,
hsa-miR-506-3p, hsa-miR-493-5p, hsa-miR-4271, hsa-miR-454-3p, hsa-miR-6500-5p, hsa-miR-7158-5p, hsa-miR-6761-5p, hsa-miR-3924, hsa-miR-302b-5p, hsa-miR-7977, hsa-miR-548a-5p, hsa-miR-212-5p, hsa-miR-410-5p, hsa-miR-3662, hsa-miR-124-5p, hsa-miR-4494, hsa-miR-5581-5p, hsa-miR-31-5p, hsa-miR-4258, hsa-miR-6778-5p, hsa-miR-95-5p, hsa-miR-100-5p, hsa-miR-379-5p, hsa-miR-372-5p, hsa-miR-941,
hsa-miR-632, hsa-miR-889-3p, hsa-miR-548bb-5p, hsa-miR-4789-5p, hsa-miR-365a-5p, hsa-miR-548ac, hsa-miR-133a-5p, hsa-miR-185-5p, hsa-miR-1237-5p, hsa-miR-648, hsa-miR-6506-5p, hsa-miR-338-5p, hsa-miR-6504-5p, hsa-miR-6750-5p, hsa-miR-147a, hsa-miR-6791-5p, hsa-miR-380-3p, hsa-miR-490-3p, hsa-miR-346, hsa-miR-611, hsa-miR-142-5p, hsa-miR-5690, hsa-miR-574-5p, hsa-miR-4506, hsa-miR-6715b-3p,
hsa-miR-1178-5p, hsa-miR-4274, hsa-miR-4701-3p, hsa-miR-6515-3p, hsa-miR-548d-3p, hsa-miR-548aq-3p, hsa-miR-184, hsa-miR-1180-5p, hsa-let-7g-5p, hsa-miR-373-3p, hsa-miR-4670-3p, hsa-miR-6133, hsa-miR-146a-5p, hsa-miR-4308, hsa-miR-5585-5p, hsa-miR-6779-3p, hsa-miR-1200, hsa-miR-548t-5p, hsa-miR-605-3p, hsa-miR-25-3p, hsa-miR-4697-3p, hsa-miR-5680, hsa-miR-4687-5p, hsa-miR-4763-3p, hsa-miR-4294,
hsa-miR-93-5p, hsa-miR-645, hsa-miR-302d-3p, hsa-miR-338-3p, hsa-miR-6818-5p, hsa-miR-143-5p, hsa-miR-1247-3p, hsa-miR-4509, hsa-miR-6716-5p, hsa-miR-2116-5p, hsa-miR-939-5p, hsa-miR-490-5p, hsa-miR-4666b, hsa-miR-375-3p, hsa-miR-6825-5p, hsa-miR-340-3p, hsa-miR-16-1-3p, hsa-miR-6834-3p, hsa-miR-548ae-3p, hsa-miR-4528, hsa-miR-650, hsa-miR-6086, hsa-miR-4749-3p, hsa-miR-1282, hsa-miR-296-3p,
hsa-miR-6872-3p, hsa-miR-1279, hsa-miR-4667-5p, hsa-miR-513c-5p, hsa-miR-4699-3p, hsa-miR-505-3p, hsa-miR-363-5p, hsa-miR-497-5p, hsa-miR-6755-5p, hsa-miR-1207-5p, hsa-miR-130b-3p, hsa-miR-6756-5p, hsa-miR-708-5p, hsa-miR-6840-5p, hsa-miR-1236-5p, hsa-miR-4679
